Organism: Homo sapiens
Source: Enrichr library Rummagene kinases
Set type: gene sets mined from supplementary tables of open-access papers
Resource: https://rummagene.com/

Genes (28):
PDPK2P, CHUK, CSH2, PIK3CA, PIK3CG, NFKB1, FOXO4, GH2, FASLG, YWHAH, BAD, AKT1, IKBKG, HSP90AA4P, PDPK1, FOXO3, CSHL1, GH1, IKBKB, PIK3R1, PPP2CA, GHR, CASP9, HSP90AA1, CSH1,
FOXO1, RELA, NFKBIA

Gene set: PMC6993408-13046 2020 1533 MOESM5 ESM.xls-01 Gene sets-BIOCARTA AKT PATHWAY AKT1
Study: PMC6993408
